Organism: Homo sapiens
Source: Harmonizome dataset Pathway Commons Protein-Protein Interactions
Set type: interacting protein
Association: protein-protein associations from low-throughput or high-throughput protein-protein interaction data
Measurement: association by data aggregation

Genes (38):
- FGA (fibrinogen alpha chain)
- SERTAD3 (SERTA domain containing 3)
- ABCA6 (ATP binding cassette subfamily A member 6)
- FN1 (fibronectin 1)
- SMPDL3A (sphingomyelin phosphodiesterase acid like 3A)
- HNF4A (hepatocyte nuclear factor 4 alpha)
- CP (ceruloplasmin)
- APOC1 (apolipoprotein C1)
- UBC (ubiquitin C)
- RRP1B (ribosomal RNA processing 1B)
- TNS3 (tensin 3)
- FAM169A (family with sequence similarity 169 member A)
- PDE4B (phosphodiesterase 4B)
- HBA2 (hemoglobin subunit alpha 2)
- APOA1 (apolipoprotein A1)
- C1QA (complement C1q A chain)
- C1QC (complement C1q C chain)
- SPEF2 (sperm flagellar and cilia associated 2)
- TTR (transthyretin)
- TXNDC2 (thioredoxin domain containing 2)
- MACF1 (microtubule actin crosslinking factor 1)
- CNMD (chondromodulin)
- CLU (clusterin)
- NLRP1 (NLR family pyrin domain containing 1)
- ERVK-10 (endogenous retrovirus group K member 10)
- KRT1 (keratin 1)
- DNTT (DNA nucleotidylexotransferase)
- IGKC (immunoglobulin kappa constant)
- KRT9 (keratin 9)
- SETX (senataxin)
- PTPN5 (protein tyrosine phosphatase non-receptor type 5)
- ROBO3 (roundabout guidance receptor 3)
- QDPR (quinoid dihydropteridine reductase)
- PARVA (parvin alpha)
- SAFB2 (scaffold attachment factor B2)
- KRT16 (keratin 16)
- APOC3 (apolipoprotein C3)
- SACK1C (scaffolding CK1 anchoring protein C)

Gene set: MOCOS
molybdenum cofactor sulfurase. MOCOS sulfurates the molybdenum cofactor of xanthine dehydrogenase (XDH; MIM 607633) and aldehyde oxidase (AOX1; MIM 602841), which is required for their enzymatic activities (Ichida et al., 2001 [PubMed 11302742]).[supplied by OMIM, Feb 2010] (NCBI Entrez Gene Database, 55034)
Link: http://www.ncbi.nlm.nih.gov/gene/55034
